Organism: Homo sapiens
Source: Alliance of Genome Resources disease annotations
Further genes annotated only to more specific terms: 733
Evidence codes: IAGP association of genotype and phenotype; IDA direct assay; IEA electronic annotation; IMP mutant phenotype

Associated genes (31):
- SLC26A2 (solute carrier family 26 member 2): implicated, IAGP PMID:21155763
- ACACB (acetyl-CoA carboxylase beta): implicated via orthology, IEA based on pod-2 (Cel)
- CPT2 (carnitine palmitoyltransferase 2): implicated, IAGP PMID:10873395
- CLU (clusterin): implicated, IDA PMID:15912881
- COL3A1 (collagen type III alpha 1 chain): marker via orthology, IEA based on Col3a1 (Rno)
- ITGA7 (integrin subunit alpha 7): implicated, IAGP PMID:9590299
- NMT1 (N-myristoyltransferase 1): implicated via orthology, IEA based on nmt-1 (Cel)
- COL1A1 (collagen type I alpha 1 chain): marker via orthology, IEA based on Col1a1 (Rno)
- IL10RA (interleukin 10 receptor subunit alpha): implicated via orthology, IEA based on Il10ra (Rno)
- ACACA (acetyl-CoA carboxylase alpha): implicated via orthology, IEA based on pod-2 (Cel)
- LPL (lipoprotein lipase): implicated, IMP PMID:7635990
- NMT2 (N-myristoyltransferase 2): implicated via orthology, IEA based on nmt-1 (Cel)
- HMGCR (3-hydroxy-3-methylglutaryl-CoA reductase): implicated, IDA PMID:21360500
- PTN (pleiotrophin): marker via orthology, IEA based on Ptn (Rno)
- NGF (nerve growth factor): implicated via orthology, IEA based on Ngf (Rno)
- SERPING1 (serpin family G member 1): implicated, IDA PMID:24585935; IDA PMID:29395422
- ELANE (elastase, neutrophil expressed): implicated via orthology, IEA based on Elane (Rno)
- MYOD1 (myogenic differentiation 1): implicated via orthology, IEA based on Myod1 (Rno)
- HAVCR1 (hepatitis A virus cellular receptor 1): marker via orthology, IEA based on Havcr1 (Rno)
- TUBG1 (tubulin gamma 1): implicated, IDA PMID:15912881
- HMOX1 (heme oxygenase 1): marker via orthology, IEA based on Hmox1 (Rno)
- ITGAM (integrin subunit alpha M): marker via orthology, IEA based on Itgam (Rno)
- ALAS1 (5'-aminolevulinate synthase 1): marker via orthology, IEA based on Alas1 (Rno)
- FASN (fatty acid synthase): implicated via orthology, IEA based on fasn-1 (Cel)
- MB (myoglobin): marker via orthology, IEA based on Mb (Rno)
- ADRA2A (adrenoceptor alpha 2A): marker via orthology, IEA based on Adra2a (Rno)
- IL10 (interleukin 10): implicated via orthology, IEA based on Il10 (Rno)
- CTSB (cathepsin B): marker via orthology, IEA based on Ctsb (Rno)
- PRKCD (protein kinase C delta): marker via orthology, IEA based on Prkcd (Rno)
- XDH (xanthine dehydrogenase): marker via orthology, IEA based on Xdh (Rno)
- MYOG (myogenin): marker via orthology, IEA based on Myog (Rno)

Associated genes: implicated, IAGP (9):
AFG2B, AMPD3, AP1G1, ATP2A2, CASQ1, CYP2C8, OBSCN, SLC16A1, TNR

Disease: muscular disease
A musculoskeletal system disease that affects the muscles.
Identifier: DOID:0080000
Synonyms: muscle disorder; muscle disorders; muscular diseases
Parent terms: is a musculoskeletal system disease; is a neuromuscular disease
Child terms with annotated genes: Gamstorp-Wohlfart syndrome (2); Chanarin-Dorfman syndrome (6); glycogen storage disease X (1); very long chain acyl-CoA dehydrogenase deficiency (2); Carey-Fineman-Ziter syndrome (2); Marinesco-Sjogren syndrome (1); Ehlers-Danlos syndrome kyphoscoliotic type 2 (1); arthrogryposis multiplex congenita (59); Uruguay faciocardiomusculoskeletal syndrome (1); familial periodic paralysis (6); diaphragm disease (54); systemic primary carnitine deficiency disease (1); myofascial pain syndrome (4); myotonic disease (29); fibromyalgia (13); muscle tissue disease (600); chronic fatigue syndrome (14); Rhabdomyolysis (6); Muscle Rigidity (8); Mitochondrial DNA Depletion Syndrome, Myopathic Form (1); Myalgia (2); Musculoskeletal Pain (2); Muscle Weakness (13); Craniomandibular Disorders (2); Contracture (29); Muscle Spasticity (20); tendinitis (5)
